PD229696
Homo sapiens, Probes & Drugs

Targets (5):
- FFP: biochemical pActivity 4.15
- IMPA1 (inositol monophosphatase 1): biochemical pActivity 8.0
- KMT2A (lysine methyltransferase 2A): biochemical pActivity 5.15
- LMNA (lamin A/C): biochemical pActivity 4.75
- MEN1 (menin 1): biochemical pActivity 5.15
